hsa-miR-99a-5p
Homo sapiens, DIANA-TarBase v9

Targets supported by CLASH (13):
ADO, ATP5F1E, FAM171B, GTF2H2C, GXYLT1, HEMK2, LMAN2, LRIG3, METTL23, NFU1, POGK, RPS26, UBB

Targets supported by CLASH, HITS-CLIP (1):
DLD

Targets supported by Chimeric fragments (13):
ZBTB7A, SHOC2, KHDC4, PYGO2, TXNDC11, TOMM5, PMAIP1, RAI14, POLQ, ZNF585B, MYPOP, PURB, USP31

Targets supported by Chimeric fragments, HITS-CLIP (1):
- EEF2 (eukaryotic translation elongation factor 2)

Targets supported by Chimeric fragments, qCLASH (1):
CDC27

Targets supported by HITS-CLIP (342):
NDE1, HARBI1, PTPN9, MAN1A2, USP32, FRMD4A, CLOCK, RIOX2, ENSG00000288564, UEVLD, PGAP1, PREP, ZBTB41, PAK3, DCAF10, PPM1D, PPP1R12A, ABCD4, FST, DPP8, HTT, USP12, PCM1, CNOT4, ESYT1,
PRDM4, RSBN1L, PLAGL2, ACLY, AFTPH, ABT1, CCDC88A, CNOT1, SETD3, HSP90AB1, PMPCB, IREB2, ENSG00000291239, VEZF1, MED13, XRCC6, ZNF526, HS3ST2, ENSG00000260342, PTK2, HECTD2, NR1D2, CLDN7, NEURL1, EFR3B,
ADIPOR1, ARID1A, JADE1, CSNK2A2, ANKRD50, SEL1L, CMIP, TIPARP, PSMD1, ZNF419, R3HDM2, CNRIP1, ACAA2, SOX5, NTRK3, ENSG00000290315, SMC4, CUL3, SPRING1, UGCG, GALC, MRPL2, CFAP20, VPS13C, IPO9,
RAC1, NREP, FMN2, MYCBP2, UQCC1, SELENOT, SGK1, CADPS2, HSP90AA1, TAB3, KCNK10, TRIM71, PSMB8, ENSG00000287856, YLPM1, INO80, GOLGA3, PNPLA2, DIAPH1, GABRA4, MAPT, RUFY2, CLSTN3, PRKACB, MAP4K4,
TXNDC17, COA5, PELO, MON1A, PLPPR4, ICMT, FRMD6, ZNF568, ANKAR, TBC1D22B, VCPIP1, TCF4, MLF2, DENND2B, TJP1, TEX30, XNDC1N-ZNF705EP-ALG1L9P, GOLGA7, SLC35B3, TUBGCP3, MYH11, APOL6, STT3B, ENSG00000262302, TENT4A,
SYNE2, CYP1A1, MBD5, JKAMP, TNKS, FLT1, ANKFY1, ST3GAL2, RAP1B, DBN1, GADD45GIP1, ITGB4, KPNA4, FUBP1, ATXN7, EGLN1, ANKRD28, DHX29, CBX1, ZNF540, TGFBR1, FAT3, ATP9A, TTC39A, ZNF84,
ZNF263, LAMB2, MPRIP, ENTPD6, RBM22, LANCL1, ATP5MC3, HS2ST1, CYRIA, ENSG00000267477, FLRT3, NR4A2, NCBP2, FN1, RITA1, RRAGD, ZBTB20, VPS11, KIF1C, STXBP4, DYSF, ENSG00000258830, SH3RF1, GPHN, UPF1,
NFE2L1, SORL1, USP10, ATPAF1, PIGK, SMAD7, ZEB2, PLXNA2, DNAJC5, USP47, VTA1, PHF20L1, JPH1, MRPS23, OLFM2, RBM12B, FBXW11, SS18, FITM2, CELSR2, CSDE1, ADCY1, MAPK8IP3, MME, ZNF554,
HECTD1, CNOT6L, ADAM10, PRICKLE1, ENSG00000285839, USP22, FAM91A1, PODXL, ESR1, PHLDA1, ARHGAP32, CDK5, CANT1, MAST1, TTN, STAM2, DDB1, ADGRL2, CCDC47, CDKN2AIP, PRRC2C, CRYM, THSD7A, KHSRP, RCN3,
TBL1X, GABRB1, TCF12, ANXA2, PCNX3, SLC4A10, APEH, ABHD4, RTF1, HS3ST3B1, DENND4C, ABL2, TTC17, ENSG00000290183, ADGRL3, SLC61A1, RALGPS1, TF, PC, RAP1GDS1, SSU72, NOS1AP, KIF1A, CC2D1B, SCN8A,
PARM1, PHF3, OSBPL3, RABL3, RAB38, TMEM132A, MYZAP, RAVER2, CTSC, COMMD10, MEF2A, UBQLN1, RPL18A, DNAJC6, FIG4, ABCA1, XNDC1N, GMPS, GSK3B, PRPF40A, ST6GALNAC4, TPR, LATS2, PARD3, FTSJ3,
TNRC6B, XPR1, GK5, ELAVL3, MYH9, KPNB1, MRE11, SBNO1, DNAJB5, ZC3H12C, NCOA3, MGAT2, WDR48, HNRNPC, PPP1CB, SLC29A4, BIRC6, ARHGEF1, FAM199X, ATXN10, CDYL2, SLC2A13, FURIN, SECISBP2L, TXNDC12,
G6PC2, ARMC8, SALL2, APLP2, DHX16, GPRIN3, NRCAM, ZFYVE16, ERC2, ATP1A1, ATRNL1, TMEM140, XPO1, KRT222, DYNC1I1, DRAM2, GCOM1, ATAD2B, MYO9A, PPP1R21, WNK1, ACADVL, MAPK4, KMT2C, ADGRA3,
LRRC41, GGCX, AASS, BSDC1, FSD1, AP1G2, KBTBD2, STK4, ZMYM2, SLITRK2, DLG1, DPYSL2, ATM, EZH1, ETV3, PTPRK, STRN3

Targets supported by HITS-CLIP, Luciferase Reporter Assay, Microarrays, Western Blot (1):
MTOR

Targets supported by HITS-CLIP, Luciferase Reporter Assay, Western Blot (2):
TRIB2 MTMR3

Targets supported by HITS-CLIP, Microarrays (8):
ATP6V1C1, FZD5, LPGAT1, LRRC8B, NMT1, PHC3, SMARCA5, SUDS3

Targets supported by HITS-CLIP, Microarrays, PAR-CLIP (5):
SLC39A6 FZD8 MYCBP IMPDH1 KBTBD8

Targets supported by HITS-CLIP, PAR-CLIP (40):
HNRNPUL1 MCL1 BMP2 TBCB MRPL15 HNRNPL ATP2B1 THBS1 SAP18 NUFIP2 LNPEP ZBTB7B ARL6IP1 PHF23 MTA2 EXOSC3 GANAB POLR2B CPEB4 TSPYL2 BAZ2A KDM6B HUWE1 TPT1 MED13L
DUSP8 OGT PAFAH1B1 SNRPB TPX2 KMT2D ZDHHC18 TAOK1 GATAD2B PSMD14 SPCS1 GRK2 WDR74 MBNL1 PPT2

Targets supported by HITS-CLIP, PAR-CLIP, qCLASH (1):
BLTP2

Targets supported by HITS-CLIP, Western Blot (1):
FGFR3

Targets supported by HITS-CLIP, qCLASH (1):
HNRNPUL2

Targets supported by Luciferase Reporter Assay (2):
- FKBP5 (FKBP prolyl isomerase 5)
- IGF1R (insulin like growth factor 1 receptor)

Targets supported by Luciferase Reporter Assay, Microarrays, Western Blot (1):
- CTDSPL (CTD small phosphatase like)

Targets supported by Microarrays (98):
- AP1AR (adaptor related protein complex 1 associated regulatory protein)
- ARHGAP23 (Rho GTPase activating protein 23)
- ATP6AP1 (ATPase H+ transporting accessory protein 1)
- B3GLCT (beta 3-glucosyltransferase)
- BMPR2 (bone morphogenetic protein receptor type 2)
- BPGM (bisphosphoglycerate mutase)
- BTBD3 (BTB domain containing 3)
- C18orf54 (chromosome 18 open reading frame 54)
- CAMK2D (calcium/calmodulin dependent protein kinase II delta)
- CAMTA1 (calmodulin binding transcription activator 1)
- CBFA2T2 (CBFA2/RUNX1 partner transcriptional co-repressor 2)
- CCDC171 (coiled-coil domain containing 171)
- CCDC92 (coiled-coil domain containing 92)
- CCSAP (centriole, cilia and spindle associated protein)
- CD47 (CD47 molecule)
- CD99L2 (CD99 molecule like 2)
- CDC50A (cell division cycle 50 P4-ATPase accessory subunit A)
- CDK6 (cyclin dependent kinase 6)
- CEP104 (centrosomal protein 104)
- CEP70 (centrosomal protein 70)
- CIRBP (cold inducible RNA binding protein)
- CLCN5 (Cl-/H+ antiporter 5)
- CPEB3 (cytoplasmic polyadenylation element binding protein 3)
- CRYBG1 (crystallin beta-gamma domain containing 1)
- CXCL13 (C-X-C motif chemokine ligand 13)
- CXCL16 (C-X-C motif chemokine ligand 16)
- CYP4F2 (cytochrome P450 family 4 subfamily F member 2)
- DGCR2 (DiGeorge syndrome critical region gene 2)
- DIO1 (iodothyronine deiodinase 1)
- DNAJB4 (DnaJ heat shock protein family (Hsp40) member B4)
- DNASE2B (deoxyribonuclease 2 beta)
- DYNLRB2 (dynein light chain roadblock-type 2)
- EPDR1 (ependymin related 1)
- FABP5 (fatty acid binding protein 5)
- FZD7 (frizzled class receptor 7)
- GALNT11 (polypeptide N-acetylgalactosaminyltransferase 11)
- GFM1 (G elongation factor mitochondrial 1)
- GPNMB (glycoprotein nmb)
- GRAMD1C (GRAM domain containing 1C)
- GRHL1 (grainyhead like transcription factor 1)
- H4C3 (H4 clustered histone 3)
- H4C9 (H4 clustered histone 9)
- HECA (HECA ribonucleoprotein granule regulator)
- HMGB3 (high mobility group box 3)
- HOPX (HOP homeobox)
- HOXA10 (homeobox A10)
- HOXA3 (homeobox A3)
- IFT70A (intraflagellar transport 70A)
- INPP4B (inositol polyphosphate-4-phosphatase type II B)
- KCND3 (potassium voltage-gated channel subfamily D member 3)
- KCTD10 (potassium channel tetramerization domain containing 10)
- KLHL24 (kelch like family member 24)
- LSM5 (LSM5 homolog, U6 small nuclear RNA and mRNA degradation associated)
- MAFB (MAF bZIP transcription factor B)
- MAGI2 (membrane associated guanylate kinase, WW and PDZ domain containing 2)
- MAP9 (microtubule associated protein 9)
- MID1 (midline 1)
- MYBL1 (MYB proto-oncogene like 1)
- NEDD4 (NEDD4 E3 ubiquitin protein ligase)
- NKX3-1 (NK3 homeobox 1)
- NUDT1 (nudix hydrolase 1)
- PHLDB2 (pleckstrin homology like domain family B member 2)
- PIMREG (PICALM interacting mitotic regulator)
- PLCXD2 (phosphatidylinositol specific phospholipase C X domain containing 2)
- PLEKHF2 (pleckstrin homology and FYVE domain containing 2)
- PPID (peptidylprolyl isomerase D)
- PPM1H (protein phosphatase, Mg2+/Mn2+ dependent 1H)
- PPP4R3B (protein phosphatase 4 regulatory subunit 3B)
- RAB15 (RAB15, member RAS oncogene family)
- RAMP1 (receptor activity modifying protein 1)
- RASA3 (RAS p21 protein activator 3)
- REEP3 (receptor accessory protein 3)
- RGS9BP (regulator of G protein signaling 9 binding protein)
- RIMS1 (regulating synaptic membrane exocytosis 1)
- RNF144B (ring finger protein 144B)
- RSRC1 (arginine and serine rich coiled-coil 1)
- SERF1A (small EDRK-rich factor 1A)
- SERF1B (small EDRK-rich factor 1B)
- SGMS2 (sphingomyelin synthase 2)
- SGSM1 (small G protein signaling modulator 1)
- SIAE (sialic acid acetylesterase)
- SLC16A6 (solute carrier family 16 member 6)
- SLC2A12 (solute carrier family 2 member 12)
- SLC44A1 (solute carrier family 44 member 1)
- SNX9 (sorting nexin 9)
- SORBS2 (sorbin and SH3 domain containing 2)
- TAF13 (TATA-box binding protein associated factor 13)
- TFPI (tissue factor pathway inhibitor)
- THAP5 (THAP domain containing 5)
- TMEFF2 (transmembrane protein with EGF like and two follistatin like domains 2)
- TMEM135 (transmembrane protein 135)
- TMEM41B (transmembrane protein 41B)
- TMTC1 (transmembrane O-mannosyltransferase targeting cadherins 1)
- TULP4 (TUB like protein 4)
- UHMK1 (U2AF homology motif kinase 1)
- XIAP (X-linked inhibitor of apoptosis)
- ZBTB34 (zinc finger and BTB domain containing 34)
- ZNF322 (zinc finger protein 322)

Targets supported by Microarrays, PAR-CLIP (4):
HIPK3, HYCC2, H2AC12, NAP1L1

Targets supported by Microarrays, Western Blot, qPCR (1):
HOXA1

Targets supported by PAR-CLIP (212):
ACO2, ACTC1, ADAR, AEBP2, AEN, AGPAT1, AKT1, ALAS1, ALDH3A2, ALG1, AMMECR1, ANKRD10, ANKRD11, ARHGEF11, ARLN, ATF4, ATP2A2, ATP5F1A, ATXN7L3, BCL2L11, BRI3BP, BRK1, CALM2, CANX, CAPN1,
CCAR2, CCN1, CCND2, CD4, CDC25B, CDH1, CDK16, CDK2, CDK2AP1, CEBPB, CGAS, CHSY1, CIPC, CKB, CLDN11, CNN3, COPS7B, CPEB2, CREB3L2, CSE1L, DDX39B, DGCR8, DPP9, DUSP16, DYRK1A,
E2F7, EBNA1BP2, EDC3, EIF1, EIF3A, EIF3B, EIF4EBP2, EIPR1, ENO1, ERGIC1, EXO1, FASN, FMR1, FTL, GAA, GATA6, GATAD2A, GDI1, GIPR, GNB3, GNE, GPRC5A, GSK3A, GSR, H2BC12,
H3-5, HDGF, HDGFL2, HERPUD1, HNRNPU, HSPA5, HSPH1, ILF3, IP6K1, IPMK, KAT7, KAT8, KDELR2, KDM3B, KPNA3, KRT7, LBR, LENG8, LEPROT, LIN28B, LOXL2, MAPK1, MAPK7, MCM3, MCM5,
MDC1, MDH1, MDM4, MECP2, MEF2D, MEPCE, MIER3, MLEC, MRPL52, MSMO1, MT-ND6, MYBL2, NACC1, NDUFA12, NDUFA13, NFIB, NOL4L, NOLC1, NUDT3, OGG1, ORMDL2, PCYT1A, PEG10, PI4KB, PIGW,
PIM1, PIP4P1, PITX1, PLCB4, POU2F1, PPIB, PPP2R1A, PPP3CA, PRR7, PSMD4, PTCH1, PTCH2, PTK7, PTPMT1, PUM2, PYGO1, QARS1, RABGAP1L, RAD21, RAPH1, RASL10B, RB1, RBM12, RBM23, RCN1,
ROGDI, RPA1, RPL22L1, RRN3, RSL1D1, S100A14, SALL1, SAMD4B, SDC1, SEC24C, SEC63, SEMA7A, SESN1, SF3B1, SLC20A1, SLC25A6, SLC26A2, SLC35G1, SLC3A2, SLC50A1, SLC5A3, SPEN, SPTBN1, SPTY2D1, STAG1,
STOML2, SYNCRIP, TAF15, TDP1, TET3, TLE3, TMED2, TMEM63A, TOMM70, TOP2A, TOR1AIP2, TRIM3, TRUB1, TSPYL4, TTF1, TTK, TUBB, TUBGCP4, UBA1, UBAP2L, UNC119B, UNC50, USP51, VCP, VDR,
VLDLR, VPS25, VRK3, YARS1, YKT6, YME1L1, ZBTB38, ZNF106, ZNF121, ZNF451, ZNF512B, ZNF830

Targets supported by PAR-CLIP, qCLASH (1):
RPL37A

Targets supported by Western Blot (3):
CCND1, CCND3, CCNE1

Targets supported by qCLASH (26):
ABCF2, ABRAXAS2, ACTN4, CMTM4, ENAH, FOSL2, HIC1, HMGA2, MT-CO2, MTCH2, NRDC, PANK3, PCMTD1, PLAA, RBM33, RPL31, RPL35, SELENOS, SFPQ, SIK1, SSH1, TMEM256-PLSCR3, TRMT13, UBE2Z, VAT1L,
XPC
